Relations of Homo sapiens C11orf54 in curated interaction databases, through Pathway Commons

C11orf54 interacts with ADI1 (BioGRID) [PMID 35831314]; AGR3 (BioGRID) [PMID 35831314]; AKR1A1 (BioGRID) [PMID 26344197]; AKR1C2 (BioGRID) [PMID 26344197]; ANXA11 (BioGRID) [PMID 26344197]; ANXA7 (BioGRID) [PMID 26344197]; APP (BioGRID) [PMID 21832049]; ATN1 (IntAct) [PMID 32814053]; BCAT2 (BioGRID) [PMID 26344197]; CASP6 (IntAct) [PMID 32814053]; CCNF (BioGRID) [PMID 36114006]; CCT2 (BioGRID) [PMID 26186194]; CCT3 (IntAct/BioGRID) [PMID 28514442]; CCT6A (IntAct/BioGRID) [PMID 28514442]; COA7 (BioGRID) [PMID 33961781]; CRYAA (IntAct) [PMID 32814053]; CUL4A (BioGRID) [PMID 32235678]; DCXR (BioGRID) [PMID 26344197]; DNAJB6 (IntAct) [PMID 32814053]; FH (BioGRID) [PMID 26344197]; FKBP2 (BioGRID) [PMID 26344197]; GNPDA2 (BioGRID) [PMID 26344197]; GOT1 (BioGRID) [PMID 26344197]; GSTO1 (BioGRID) [PMID 26344197]; HNF4A (BIND) [PMID 14988562].
C11orf54 interacts with HNRNPL (BioGRID) [PMID 28611215]; HSPB1 (IntAct) [PMID 32814053]; KIF1B (IntAct) [PMID 32814053]; KLF11 (IntAct) [PMID 32814053]; KLK6 (IntAct) [PMID 32814053]; LAMP2 (IntAct) [PMID 32814053]; NSFL1C (BioGRID) [PMID 26344197]; PAK1 (IntAct) [PMID 32814053]; PCMT1 (BioGRID) [PMID 26344197]; PEBP1 (BioGRID) [PMID 26344197]; PGM2 (BioGRID) [PMID 26344197]; PIR (BioGRID) [PMID 26344197]; PPA1 (BioGRID) [PMID 26344197]; PRDX6 (BioGRID) [PMID 26344197]; RAN (IntAct) [PMID 32814053]; SDF2 (BioGRID) [PMID 26344197]; SERPINB3 (BioGRID) [PMID 26344197]; SERPINB5 (BioGRID) [PMID 26344197]; SOD1 (BioGRID) [PMID 26344197]; SSX2IP (IntAct/BioGRID) [PMID 25416956]; TKT (BioGRID) [PMID 26344197]; TPI1 (BioGRID) [PMID 26344197]; TRIM67 (BioGRID) [PMID 36215168]; TRIP13 (IntAct/BioGRID/HPRD) [PMID 16189514, 19060904, 32296183]; VAC14 (IntAct/BioGRID) [PMID 25416956, 29892012, 32296183].
C11orf54 interacts with WDR1 (BioGRID) [PMID 26344197]; WFS1 (IntAct) [PMID 32814053]; YKT6 (BioGRID) [PMID 26344197].